# response to fatty acid

Organism: Homo sapiens
Source: miEAA, miRPathDB GO Biological process mature

microRNAs (19):
hsa-miR-126-3p, hsa-miR-130a-3p, hsa-miR-138-5p, hsa-miR-146a-5p, hsa-miR-182-5p, hsa-miR-199a-5p, hsa-miR-205-5p, hsa-miR-212-3p, hsa-miR-33a-5p, hsa-miR-378a-3p, hsa-miR-378b, hsa-miR-378c, hsa-miR-378d, hsa-miR-378e, hsa-miR-378f, hsa-miR-378h, hsa-miR-378i, hsa-miR-422a, hsa-miR-4638-3p
